mitotic DNA damage checkpoint (GO:0044773)
Drosophila melanogaster, FlyEnrichr library GO Biological Process GeneRIF

Set type: genes linked to the term through PubMed papers that mention both

Genes (12):
- RecQ5 (RecQ5 helicase)
- Slbp (Stem-loop binding protein)
- cav (caravaggio)
- nopo (no poles)
- mof (males absent on the first)
- Mcm10 (Minichromosome maintenance 10)
- grp (grapes)
- lok (loki)
- tefu (telomere fusion)
- PolH (DNA polymerase eta)
- Su(var)205 (Suppressor of variegation 205)
- BubR1 (Bub1-related kinase)
